DG(22:0/0:0/20:2n6)
Homo sapiens, Harmonizome dataset HMDB Metabolites of Enzymes

Link: http://www.hmdb.ca/metabolites/HMDB56099
Set type: metabolite
Association: protein-metabolite associations by manual literature curation
Measurement: association by literature curation

Genes (108):
- AGK (acylglycerol kinase)
- AKAP13 (A-kinase anchoring protein 13)
- ARAF (A-Raf proto-oncogene, serine/threonine kinase)
- ARHGAP29 (Rho GTPase activating protein 29)
- ARHGAP45 (Rho GTPase activating protein 45)
- ARHGEF2 (Rho/Rac guanine nucleotide exchange factor 2)
- ARHGEF28 (Rho guanine nucleotide exchange factor 28)
- AWAT1 (acyl-CoA wax alcohol acyltransferase 1)
- AWAT2 (acyl-CoA wax alcohol acyltransferase 2)
- BRAF (B-Raf proto-oncogene, serine/threonine kinase)
- CDC42BPA (CDC42 binding protein kinase alpha)
- CDC42BPB (CDC42 binding protein kinase beta)
- CDC42BPG (CDC42 binding protein kinase gamma)
- CDIPT (CDP-diacylglycerol--inositol 3-phosphatidyltransferase)
- CDS1 (CDP-diacylglycerol synthase 1)
- CDS2 (CDP-diacylglycerol synthase 2)
- CEL (carboxyl ester lipase)
- CHPT1 (choline phosphotransferase 1)
- CIT (citron rho-interacting serine/threonine kinase)
- DAGLA (diacylglycerol lipase alpha)
- DAGLB (diacylglycerol lipase beta)
- DEF8 (differentially expressed in FDCP 8 homolog)
- DGAT1 (diacylglycerol O-acyltransferase 1)
- DGAT2 (diacylglycerol O-acyltransferase 2)
- DGAT2L6 (diacylglycerol O-acyltransferase 2 like 6)
- DGKA (diacylglycerol kinase alpha)
- DGKB (diacylglycerol kinase beta)
- DGKD (diacylglycerol kinase delta)
- DGKE (diacylglycerol kinase epsilon)
- DGKG (diacylglycerol kinase gamma)
- DGKH (diacylglycerol kinase eta)
- DGKI (diacylglycerol kinase iota)
- DGKK (diacylglycerol kinase kappa)
- DGKQ (diacylglycerol kinase theta)
- GAL3ST1 (galactose-3-O-sulfotransferase 1)
- GMIP (GEM interacting protein)
- KSR1 (kinase suppressor of ras 1)
- KSR2 (kinase suppressor of ras 2)
- LIPC (lipase C, hepatic type)
- LIPE (lipase E, hormone sensitive type)
- LIPF (lipase F, gastric type)
- LIPG (lipase G, endothelial type)
- LPL (lipoprotein lipase)
- MOGAT1 (monoacylglycerol O-acyltransferase 1)
- MOGAT2 (monoacylglycerol O-acyltransferase 2)
- MOGAT3 (monoacylglycerol O-acyltransferase 3)
- MYO9B (myosin IXB)
- PCYT1A (phosphate cytidylyltransferase 1A, choline)
- PGS1 (phosphatidylglycerophosphate synthase 1)
- PITPNM1 (phosphatidylinositol transfer protein membrane associated 1)
- PLCB1 (phospholipase C beta 1)
- PLCB2 (phospholipase C beta 2)
- PLCB3 (phospholipase C beta 3)
- PLCB4 (phospholipase C beta 4)
- PLCD1 (phospholipase C delta 1)
- PLCD3 (phospholipase C delta 3)
- PLCD4 (phospholipase C delta 4)
- PLCE1 (phospholipase C epsilon 1)
- PLCG1 (phospholipase C gamma 1)
- PLCG2 (phospholipase C gamma 2)
- PLCH1 (phospholipase C eta 1)
- PLCH2 (phospholipase C eta 2)
- PLCZ1 (phospholipase C zeta 1)
- PLEKHM1 (pleckstrin homology and RUN domain containing M1)
- PLEKHM3 (pleckstrin homology domain containing M3)
- PLPP1 (phospholipid phosphatase 1)
- PLPP2 (phospholipid phosphatase 2)
- PLPP3 (phospholipid phosphatase 3)
- PNLIP (pancreatic lipase)
- PNLIPRP1 (pancreatic lipase related protein 1)
- PNLIPRP2 (pancreatic lipase related protein 2 (gene/pseudogene))
- PNLIPRP3 (pancreatic lipase related protein 3)
- PNPLA2 (patatin like domain 2, triacylglycerol lipase)
- PNPLA3 (patatin like domain 3, 1-acylglycerol-3-phosphate O-acyltransferase)
- PNPLA4 (patatin like domain 4, phospholipase and triacylglycerol lipase)
- PRKCA (protein kinase C alpha)
- PRKCB (protein kinase C beta)
- PRKCD (protein kinase C delta)
- PRKCE (protein kinase C epsilon)
- PRKCG (protein kinase C gamma)
- PRKCH (protein kinase C eta)
- PRKCI (protein kinase C iota)
- PRKCQ (protein kinase C theta)
- PRKCZ (protein kinase C zeta)
- PRKD1 (protein kinase D1)
- PRKD2 (protein kinase D2)
- PRKD3 (protein kinase D3)
- RAF1 (Raf-1 proto-oncogene, serine/threonine kinase)
- RAPGEF2 (Rap guanine nucleotide exchange factor 2)
- RASGRP1 (RAS guanyl releasing protein 1)
- RASGRP2 (RAS guanyl releasing protein 2)
- RASGRP4 (RAS guanyl releasing protein 4)
- RASSF1 (Ras association domain family member 1)
- ROCK1 (Rho associated coiled-coil containing protein kinase 1)
- ROCK2 (Rho associated coiled-coil containing protein kinase 2)
- SGMS1 (sphingomyelin synthase 1)
- SGMS2 (sphingomyelin synthase 2)
- SLC27A1 (solute carrier family 27 member 1)
- STAC3 (SH3 and cysteine rich domain 3)
- TNS2 (tensin 2)
- TRPC3 (transient receptor potential cation channel subfamily C member 3)
- TRPC6 (transient receptor potential cation channel subfamily C member 6)
- TRPC7 (transient receptor potential cation channel subfamily C member 7)
- UNC13A (unc-13 homolog A)
- UNC13B (unc-13 homolog B)
- UNC13C (unc-13 homolog C)
- VAV2 (vav guanine nucleotide exchange factor 2)
- VAV3 (vav guanine nucleotide exchange factor 3)
